# Klf5 (Kruppel-like transcription factor 5)

Organism: Mus musculus
Source: RegNetwork

Targets (22):
- Cdkn2b (cyclin dependent kinase inhibitor 2B)
- Birc5 (baculoviral IAP repeat-containing 5)
- Rxra (retinoid X receptor alpha)
- Cdh1 (cadherin 1)
- Ccnd1 (cyclin D1)
- Pou5f1 (POU domain, class 5, transcription factor 1)
- Hdac3 (histone deacetylase 3)
- Ctnnb1 (catenin beta 1)
- Tnf (tumor necrosis factor)
- Wnt10b (WNT family member 10B)
- Tgfb1 (transforming growth factor, beta 1)
- Sorcs2 (sortilin-related VPS10 domain containing receptor 2)
- Cebpb (CCAAT/enhancer binding protein beta)
- S1pr1 (sphingosine-1-phosphate receptor 1)
- Sall4 (spalt like transcription factor 4)
- Egr2 (early growth response 2)
- Trp53 (transformation related protein 53)
- Tfcp2l1 (transcription factor CP2-like 1)
- Pparg (peroxisome proliferator activated receptor gamma)
- Klf4 (Kruppel-like transcription factor 4 (gut))
- Lyn (Lyn proto-oncogene, Src family tyrosine kinase)
- Wnt1 (WNT family member 1)
